# MP_DECREASED_OTOLITH_NUMBER

Organism: Mus musculus
Source: MSigDB 2026.2.Mm, Mammalian Phenotype Ontology

reduced average number of the crystalline calciferous particles adhering to the otolithic membrane

Members (22):
Tecta Atp6v1b1 Noxo1 Pcdh15 Cachd1 Cyba Zeb1 Scarb2 Atg4b Otop1 Foxi1 Oc90 Ap3d1 Atp6v0a4 Nox3 Atp2b2 Bloc1s5 Atg5 Atf2 S1pr2 Lmx1a Slc26a4

Exact source: MP:0003144
